# D-glucosamine catabolic process

Organism: Escherichia coli K-12
Source: Gene Ontology annotations
Aspect: biological process
Evidence codes: IBA biological aspect of ancestor

The chemical reactions and pathways resulting in the breakdown of glucosamine (2-amino-2-deoxyglucopyranose), an aminodeoxysugar that occurs in combined form in chitin.

Genes annotated directly (3):
- agaI (putative deaminase AgaI): involved in, IBA
- nagB (glucosamine-6-phosphate deaminase): involved in, IBA
- yieK (putative glucosamine-6-phosphate deaminase YieK): involved in, IBA

Identifier: GO:0006043
Synonyms: chitosamine catabolic process; chitosamine catabolism; glucosamine breakdown; glucosamine catabolic process; glucosamine catabolism; glucosamine degradation
Parent terms: is a D-glucosamine metabolic process; is a glucosamine-containing compound catabolic process
